# 17906199-SuppTable1

Organism: Homo sapiens
Source: Harmonizome dataset GeneSigDB Published Gene Signatures
Set type: PubMedID
Association: gene-PubMedID associations by PubMedID of publication reporting gene signature
Measurement: association by data aggregation

Genes (39):
- SLC37A1 (solute carrier family 37 member 1)
- DLG3 (discs large MAGUK scaffold protein 3)
- NCOR2 (nuclear receptor corepressor 2)
- BAK1 (BCL2 antagonist/killer 1)
- PLEKHO2 (pleckstrin homology domain containing O2)
- PKD1 (polycystin 1, transient receptor potential channel interacting)
- PPP1R2 (protein phosphatase 1 regulatory inhibitor subunit 2)
- RABGAP1L (RAB GTPase activating protein 1 like)
- FGFR2 (fibroblast growth factor receptor 2)
- BFSP1 (beaded filament structural protein 1)
- CD3D (CD3 delta subunit of T-cell receptor complex)
- GRIA1 (glutamate ionotropic receptor AMPA type subunit 1)
- TUT1 (terminal uridylyl transferase 1, U6 snRNA-specific)
- GUK1 (guanylate kinase 1)
- PDK1 (pyruvate dehydrogenase kinase 1)
- ADAM22 (ADAM metallopeptidase domain 22)
- CD24P4 (CD24 molecule pseudogene 4)
- PDLIM4 (PDZ and LIM domain 4)
- ERCC1 (ERCC excision repair 1, endonuclease non-catalytic subunit)
- PAICS (phosphoribosylaminoimidazole carboxylase and phosphoribosylaminoimidazolesuccinocarboxamide synthase)
- PSMD1 (proteasome 26S subunit, non-ATPase 1)
- LUC7L (LUC7 like)
- YIPF1 (Yip1 domain family member 1)
- NLRP3 (NLR family pyrin domain containing 3)
- PHF2 (PHD finger protein 2)
- YTHDF3 (YTH N6-methyladenosine RNA binding protein F3)
- SNX3 (sorting nexin 3)
- FBXO40 (F-box protein 40)
- MID1 (midline 1)
- ERCC4 (ERCC excision repair 4, endonuclease catalytic subunit)
- VPS13D (vacuolar protein sorting 13 homolog D)
- FOSB (FosB proto-oncogene, AP-1 transcription factor subunit)
- PRDX4 (peroxiredoxin 4)
- PCSK7 (proprotein convertase subtilisin/kexin type 7)
- KLRK1 (killer cell lectin like receptor K1)
- SKP1 (S-phase kinase associated protein 1)
- MDC1 (mediator of DNA damage checkpoint 1)
- FANCM (FA complementation group M)
- CSTPP1 (centriolar satellite-associated tubulin polyglutamylase complex regulator 1)

Study: PMID:17906199
Link: http://genesigdb.org/genesigdb/signaturedetail.jsp?signatureId=17906199-SuppTable1
